Organism: Caenorhabditis elegans
Source: Gene Ontology annotations
Aspect: biological process
Evidence codes: IBA biological aspect of ancestor; IDA direct assay; IEA electronic annotation; ISS sequence or structural similarity; TAS traceable author statement

Genes annotated directly (7):
- lpr-3 (Lipocalin domain-containing protein): involved in, ISS PMID:19269285
- lpr-4 (Lipocalin domain-containing protein): involved in, ISS PMID:19269285
- lbp-8 (Fatty acid-binding protein homolog 8): involved in, TAS PMID:10693745
- lpr-2 (LiPocalin-Related protein): involved in, ISS PMID:19269285
- lpr-6 (LiPocalin-Related protein): involved in, ISS PMID:19269285
- ced-7 (ABC transporter ced-7;ABC transporter domain-containing protein): involved in, IBA; ISS PMID:9635425
- nrf-5 (Nose resistant to fluoxetine protein 5): involved in, IDA PMID:22727700

Genes annotated directly: involved in, IBA (5):
- abt-1 (ABC transporter domain-containing protein)
- abt-2 (ABC transporter domain-containing protein)
- abt-4 (ABC transporter domain-containing protein)
- abt-5 (ABC transporter domain-containing protein)
- mlt-8 (uncharacterized protein)

Genes annotated directly: involved in, IEA (11):
esyt-2 F07F6.7 F07F6.8 lea-1 tag-340 vit-1 vit-2 vit-3 vit-4 vit-5 vit-6

Further genes annotated to more specific terms (73):
abch-1 acs-20 acs-22 aex-1 aex-2 aex-3 aex-5 arv-1 atg-9 B0478.3 C03H5.4 C07E3.9 C31H1.5 cdc-50.B ced-8 cert-1 chat-1 chup-1 dsc-4 epg-3 exp-1 F35C11.5 F44B9.10 H23N18.5 heh-1
K08E4.2 lbp-5 lbp-6 lbp-7 lbp-9 lrp-1 mrp-4 ncr-1 ncr-2 num-1 pbo-4 pbo-5 pitp-1 pmp-1 pmp-2 pmp-3 pmp-4 pmp-5 prel-1 prel-3 rfth-1 scrm-1 scrm-2 scrm-3 scrm-4
scrm-5 scrm-6 scrm-7 scrm-8 T19A6.1 tag-296 tat-1 tat-2 tat-3 tat-4 tat-5 tat-6 ttr-52 vps-13A vps-13D W03G11.2 W04G3.10 Y52B11A.8 Y54F10AR.1 Y69A2AL.2 Y71G12B.17 Y82E9BR.14 ZC328.3

GO term: lipid transport
The directed movement of lipids into, out of or within a cell, or between cells, by means of some agent such as a transporter or pore. Lipids are compounds soluble in an organic solvent but not, or sparingly, in an aqueous solvent.
Identifier: GO:0006869
Parent terms: is a transport; part of lipid localization
Child terms with annotated genes: lipid transport involved in lipid storage (8); fatty acid transport (22); phospholipid transport (35); sterol transport (9); intracellular lipid transport (9); lipid translocation (25); ceramide transport (4); glycolipid transport (1); isoprenoid transport (1); intermembrane lipid transfer (9); lipid import into cell (2)
